col18a1
Homo sapiens, Harmonizome dataset GeneRIF Biological Term Annotations

collagen, type XVIII, alpha 1. This gene encodes the alpha chain of type XVIII collagen. This collagen is one of the multiplexins, extracellular matrix proteins that contain multiple triple-helix domains (collagenous domains) interrupted by non-collagenous domains. A long isoform of the protein has an N-terminal domain that is homologous to the extracellular part of frizzled receptors. Proteolytic processing at several endogenous cleavage sites in the C-terminal domain results in production of endostatin, a potent antiangiogenic protein that is able to inhibit angiogenesis and tumor growth. Mutations in this gene are associated with Knobloch syndrome. The main features of this syndrome involve retinal abnormalities, so type XVIII collagen may play an important role in retinal structure and in neural tube closure. Alternative splicing results in multiple transcript variants. [provided by RefSeq, Dec 2014] (NCBI Entrez Gene Database, 80781)

Set type: biological term
Association: gene-biological term associations from literature-supported statements describing functions of genes
Measurement: association by literature curation

Genes (6):
COL11A1, COL15A1, COL18A1, FBN1, PLOD1, VEGFA
